Organism: Homo sapiens
Source: ChEA3, GTEx co-expression library
Content: the 300 genes whose expression follows the factor's most closely across GTEx samples

Co-expressed genes (300):
ZSCAN12, KIAA1586, ZNF570, DIS3, CEP295, ZFP30, ZNF614, ZNF790, C10orf88, CTDSPL2, USP1, ZNF829, METTL14, RBM27, TFAM, SASS6, ZNF891, POLK, SUZ12, ZNF525, ZNF420, RBBP6, FANCM, TOPORS, ZNF225,
PMS1, TAF5, JRKL, ZNF850, ZNF677, ZNF709, MGA, GSTCD, ZNF573, EDRF1, ELAVL1, SUV39H2, ESCO1, UBTD2, ZNF280C, TMF1, ZBTB35, ZNF175, CEP76, TASOR, ZNF461, OBI1, NUP35, EXOSC9, ZNF670-ZNF695,
KIAA0586, TBP, TEX10, ZSCAN9, PCID2, ZNF451, TAF2, SUPT16H, TBCCD1, TPP2, BDP1, NUDCD1, G2E3, ZNF569, TMA16, GTF2H1, ZNF555, CEP57, TASOR2, INTS2, GMPS, SEC22A, ZNF28, ZNF318, ZNF221,
PIBF1, CFAP97, TRMT5, C4orf46, ZNF607, EDRF1-AS1, USP42, PPHLN1, ZNF283, RPP38, SART3, UBR5, ZNF136, USP37, ZNF596, NUP54, FIRRM, ZNF543, TENT4B, ZBTB26, NUP160, DCAF10, ZNF563, HAUS6, ZNF35,
RTTN, ADNP, ZIK1, TPR, CEP135, DONSON, CEP57L1, AGBL3, ZNF599, AHCTF1, PIP5K1A, CCDC138, RGPD8, CEP152, LATS1, TAF1A, ADNP-AS1, TIPIN, KRIT1, ZNF100, CCDC66, ERCC4, PAXIP1, ZNF507, NUP153,
MKRN2, ANKAR, SETD2, DESI2, POLG2, C19orf44, POT1, RBM12B, ZNF578, ZMYM4, CAPRIN1, HYLS1, GPATCH2L, MTBP, ZNF625, NUP62, ANKRD61, MSH6, ST7L, GPATCH2, C18orf54, ZNF546, HSPA14, DNAJC9-AS1, RSPRY1,
ZNF527, WDR75, ARID4B, DDX50, ZCCHC8, SNAPC3, SRSF10, GTF3C2-AS1, ZNF782, TRPM7, CCDC18, S1PR2, ZBED8L, SMC3, CEP162, MYO9A, POLR1B, USP45, FBXO43, CASP8AP2, CEP120, KHSRP, BLOC1S1, DBF4, SLC16A1-AS1,
FBXO11, EXOSC3, UBXN7, CDK13, NPAT, ZC3H14, ITGB3BP, UTP6, POLH, VIRMA, ARID2, NUP42, IFT74, PDCD7, ZNF180, C3orf38, ZNF585A, PPM1D, ZNF876P, ZNF879, TCERG1, CSNK1G1, ZNF286A, ZNF433, SMARCAD1,
C5orf34, ZNF286B, ZSCAN20, CDCA3, EXOSC8, CAND1, ZNF609, RBM41, ZNF623, ZNF45, ZNF132, SIRT1, ZNF12, U2SURP, ZMYM5, KRABD5, BRIP1, MEX3C, GPR135, ZNF235, ZNF699, LRR1, ZNF19, SENP1, GINS1,
IRAK1BP1, SMC6, ZNF502, CDC23, ZNF582, MLLT10, ZNF264, NEMP2, ZNF766, LEKR1, NOC3L, HEATR1, YEATS4, PRPF40A, RFC4, LINC00630, PALB2, ZNF26, CCAR1, ERICH6B, MPHOSPH9, GEMIN2, TBK1, EED, CTAGE7P,
MIS18A, PSMG1, SBNO1, DDX10, KIF15, KIF18A, ZCCHC9, ZNF17, ZNF268, AFG2A, MCM8, PPIG, RIOK1, SGO2, RNF168, GLMN, ZNF347, NUP155, SNAPC1, SPATS2, ZWILCH, OTUD4, PJVK, MAPK3, DNMT1,
HAUS3, CREB1, NUP107, RBM26-AS1, SHPRH, ZKSCAN4, ORC2, ZBTB32, ZNF551, KLHL11, ZNF473, PHOSPHO2, MSL3B, HMGXB4, GEMIN6, RC3H2, ZNF77, MALINC1, ALMS1, PAXIP1-AS2, ZNF565, INTS6, PPAT, SOCS5, SYCE2

Transcription factor: ZNF567 (zinc finger protein 567)
